Organism: Homo sapiens
Source: Enrichr library Rummagene signatures
Set type: gene sets mined from supplementary tables of open-access papers
Resource: https://rummagene.com/

Labelled up (95):
- ADGRG3 (adhesion G protein-coupled receptor G3)
- ADM (adrenomedullin)
- AMPD2 (adenosine monophosphate deaminase 2)
- AP5B1 (adaptor related protein complex 5 subunit beta 1)
- AREG (amphiregulin)
- ARID5A (AT-rich interaction domain 5A)
- ASPRV1 (aspartic peptidase retroviral like 1)
- ATG2A (autophagy related 2A)
- CD14 (CD14 molecule)
- CD69 (CD69 molecule)
- CD83 (CD83 molecule)
- CEBPB (CCAAT enhancer binding protein beta)
- CFAP45 (cilia and flagella associated protein 45)
- CHSY1 (chondroitin sulfate synthase 1)
- CREM (cAMP responsive element modulator)
- CSRNP1 (cysteine and serine rich nuclear protein 1)
- CXCL1 (C-X-C motif chemokine ligand 1)
- CXCL16 (C-X-C motif chemokine ligand 16)
- CXCL2 (C-X-C motif chemokine ligand 2)
- CXCL3 (C-X-C motif chemokine ligand 3)
- CXCR4 (C-X-C motif chemokine receptor 4)
- CYTIP (cytohesin 1 interacting protein)
- DDIT3 (DNA damage inducible transcript 3)
- DDIT4 (DNA damage inducible transcript 4)
- DGAT2 (diacylglycerol O-acyltransferase 2)
- DNAJB1 (DnaJ heat shock protein family (Hsp40) member B1)
- DUSP1 (dual specificity phosphatase 1)
- DUSP2 (dual specificity phosphatase 2)
- DUSP5 (dual specificity phosphatase 5)
- EGR3 (early growth response 3)
- ERF (ETS2 repressor factor)
- FOSB (FosB proto-oncogene, AP-1 transcription factor subunit)
- FOSL2 (FOS like 2, AP-1 transcription factor subunit)
- G0S2 (G0/G1 switch 2)
- GADD45G (growth arrest and DNA damage inducible gamma)
- GLUL (glutamate-ammonia ligase)
- GTPBP1 (GTP binding protein 1)
- H2AC4 (H2A clustered histone 4)
- H2AC8 (H2A clustered histone 8)
- HCAR2 (hydroxycarboxylic acid receptor 2)
- HCAR3 (hydroxycarboxylic acid receptor 3)
- HIF1A (hypoxia inducible factor 1 subunit alpha)
- ICAM1 (intercellular adhesion molecule 1)
- IL4R (interleukin 4 receptor)
- IRS2 (insulin receptor substrate 2)
- JOSD1 (Josephin domain containing 1)
- JUN (Jun proto-oncogene, AP-1 transcription factor subunit)
- JUNB (JunB proto-oncogene, AP-1 transcription factor subunit)
- JUND (JunD proto-oncogene, AP-1 transcription factor subunit)
- LIMK2 (LIM domain kinase 2)
- LRFN1 (leucine rich repeat and fibronectin type III domain containing 1)
- MAFF (MAF bZIP transcription factor F)
- MARCKS (myristoylated alanine rich protein kinase C substrate)
- METRNL (meteorin like, glial cell differentiation regulator)
- MIDN (midnolin)
- NFKBID (NFKB inhibitor delta)
- NFKBIZ (NFKB inhibitor zeta)
- NINJ1 (ninjurin 1)
- NLRP3 (NLR family pyrin domain containing 3)
- NR4A2 (nuclear receptor subfamily 4 group A member 2)
- OSM (oncostatin M)
- PDE4B (phosphodiesterase 4B)
- PER1 (period circadian regulator 1)
- PFKFB3 (6-phosphofructo-2-kinase/fructose-2,6-biphosphatase 3)
- PHACTR1 (phosphatase and actin regulator 1)
- PIM3 (Pim-3 proto-oncogene, serine/threonine kinase)
- PLAU (plasminogen activator, urokinase)
- PLAUR (plasminogen activator, urokinase receptor)
- PLK3 (polo like kinase 3)
- PTGS2 (prostaglandin-endoperoxide synthase 2)
- RAB20 (RAB20, member RAS oncogene family)
- RGS1 (regulator of G protein signaling 1)
- RUBCNL (rubicon like autophagy enhancer)
- SAT1 (spermidine/spermine N1-acetyltransferase 1)
- SCARF1 (scavenger receptor class F member 1)
- SERTAD3 (SERTA domain containing 3)
- SFN (stratifin)
- SH2B2 (SH2B adaptor protein 2)
- SIK1 (salt inducible kinase 1)
- SLC15A4 (solute carrier family 15 member 4)
- SLC16A3 (solute carrier family 16 member 3)
- SLC2A14 (solute carrier family 2 member 14)
- SLC2A3 (solute carrier family 2 member 3)
- SLC49A4 (solute carrier family 49 member 4)
- SOCS3 (suppressor of cytokine signaling 3)
- SPATA2L (spermatogenesis associated 2 like)
- STX11 (syntaxin 11)
- TAMALIN (trafficking regulator and scaffold protein tamalin)
- TNFAIP3 (TNF alpha induced protein 3)
- TOLLIP (toll interacting protein)
- TOM1 (target of myb1 membrane trafficking protein)
- TREM1 (triggering receptor expressed on myeloid cells 1)
- TRIB1 (tribbles pseudokinase 1)
- ZBTB7B (zinc finger and BTB domain containing 7B)
- ZC3H12A (zinc finger CCCH-type containing 12A)

Gene set: PMC6359771-13020 2019 225 MOESM2 ESM.xlsx-up-Unnamed 1
Study: PMC6359771
